Organism: Homo sapiens
Source: miEAA, NPInter mature

microRNAs (70):
hsa-miR-101-3p, hsa-miR-10a-3p, hsa-miR-1197, hsa-miR-1229-3p, hsa-miR-1236-3p, hsa-miR-1265, hsa-miR-1276, hsa-miR-1283, hsa-miR-1323, hsa-miR-140-3p, hsa-miR-141-3p, hsa-miR-148a-3p, hsa-miR-148b-3p, hsa-miR-152-3p, hsa-miR-154-3p, hsa-miR-155-3p, hsa-miR-181a-3p, hsa-miR-181b-5p, hsa-miR-181d-5p, hsa-miR-1825, hsa-miR-1914-3p, hsa-miR-192-3p, hsa-miR-19a-3p, hsa-miR-19b-1-5p, hsa-miR-202-3p,
hsa-miR-205-3p, hsa-miR-215-5p, hsa-miR-221-3p, hsa-miR-222-3p, hsa-miR-223-3p, hsa-miR-302a-3p, hsa-miR-302f, hsa-miR-30a-3p, hsa-miR-30b-3p, hsa-miR-30c-1-3p, hsa-miR-30d-3p, hsa-miR-30e-3p, hsa-miR-3126-3p, hsa-miR-3143, hsa-miR-3145-3p, hsa-miR-323a-3p, hsa-miR-335-3p, hsa-miR-33a-3p, hsa-miR-33b-3p, hsa-miR-369-3p, hsa-miR-374a-3p, hsa-miR-374b-3p, hsa-miR-4276, hsa-miR-4289, hsa-miR-4307,
hsa-miR-487a-3p, hsa-miR-493-3p, hsa-miR-497-3p, hsa-miR-508-3p, hsa-miR-518a-3p, hsa-miR-520d-3p, hsa-miR-520f-3p, hsa-miR-524-3p, hsa-miR-527, hsa-miR-545-3p, hsa-miR-548g-3p, hsa-miR-548u, hsa-miR-561-3p, hsa-miR-573, hsa-miR-584-5p, hsa-miR-586, hsa-miR-616-3p, hsa-miR-655-3p, hsa-miR-770-5p, hsa-miR-944

microRNA set: CEP350
